# cell-cell adhesion mediated by cadherin

Organism: Sus scrofa
Source: Gene Ontology annotations
Aspect: biological process
Evidence codes: IBA biological aspect of ancestor; IEA electronic annotation

The attachment of one cell to another cell via a cadherin, transmembrane proteins having repeating extracellular calcium ion binding domains.

Genes annotated directly (2):
- CDH2 (cadherin 2): involved in, IBA; IEA
- PLEKHA7 (pleckstrin homology domain containing A7): involved in, IBA; IEA

Genes annotated directly: involved in, IBA (22):
CDH3, CDH11, AFDN, CDH4, CDH22, CDH20, CDH18, KIF13B, CDH13, CDH5, CDH24, CDH15, CDH7, CELSR3, CDH17, CDH9, CDH12, CDH6, KIF14, CDH19, CDH10, FAT2

Genes annotated directly: involved in, IEA (6):
CDH1, MMP24, FLOT1, FER, CTNND1, CTNNB1

Identifier: GO:0044331
Parent terms: is a cell-cell adhesion
